Organism: Homo sapiens
Source: Harmonizome dataset ENCODE Transcription Factor Targets
Set type: transcription factor
Association: target gene-transcription factor associations by binding of transcription factor near transcription start site of gene
Measurement: transcription factor DNA-binding by ChIP-seq

Genes (55):
- AGBL5 (AGBL carboxypeptidase 5)
- B3GNT1
- CFAP418 (cilia and flagella associated protein 418)
- DPP9 (dipeptidyl peptidase 9)
- FANK1 (fibronectin type III and ankyrin repeat domains 1)
- FMC1 (formation of mitochondrial complex V assembly factor 1)
- H4C8 (H4 clustered histone 8)
- HCG11 (HLA complex group 11)
- HMGN4 (high mobility group nucleosomal binding domain 4)
- HSPA6 (heat shock protein family A (Hsp70) member 6)
- ILF2 (interleukin enhancer binding factor 2)
- KNL1 (kinetochore scaffold 1)
- LASP1 (LIM and SH3 protein 1)
- LOC643770
- LTA4H (leukotriene A4 hydrolase)
- LUC7L2 (LUC7 like 2, pre-mRNA splicing factor)
- METTL26 (methyltransferase like 26)
- MIR1304 (microRNA 1304)
- MIR4273 (microRNA 4273)
- MIR4521 (microRNA 4521)
- MIR760 (microRNA 760)
- MLLT10P1 (MLLT10 pseudogene 1)
- MYNN (myoneurin)
- NBPF10 (NBPF member 10)
- NCOA7 (nuclear receptor coactivator 7)
- NDUFS7 (NADH:ubiquinone oxidoreductase core subunit S7)
- PDE4DIP (phosphodiesterase 4D interacting protein)
- PLEKHG2 (pleckstrin homology and RhoGEF domain containing G2)
- POLG (DNA polymerase gamma, catalytic subunit)
- POLR3E (RNA polymerase III subunit E)
- PPP6R3 (protein phosphatase 6 regulatory subunit 3)
- PRMT5 (protein arginine methyltransferase 5)
- PSMB3 (proteasome 20S subunit beta 3)
- RAB11A (RAB11A, member RAS oncogene family)
- SACM1L (SAC1 like phosphatidylinositide phosphatase)
- SEC22B (SEC22 homolog B, vesicle trafficking protein)
- SHF (Src homology 2 domain containing F)
- SLC7A2 (solute carrier family 7 member 2)
- SMARCC2 (SWI/SNF related BAF chromatin remodeling complex subunit C2)
- SNORA1 (small nucleolar RNA, H/ACA box 1)
- SNORA18 (small nucleolar RNA, H/ACA box 18)
- SNORA25 (small nucleolar RNA, H/ACA box 25)
- SNORA32 (small nucleolar RNA, H/ACA box 32)
- SNORA8 (small nucleolar RNA, H/ACA box 8)
- SNORD5 (small nucleolar RNA, C/D box 5)
- SNORD6 (small nucleolar RNA, C/D box 6)
- SNX16 (sorting nexin 16)
- TIA1 (TIA1 cytotoxic granule associated RNA binding protein)
- VTRNA1-1 (vault RNA 1-1)
- VTRNA1-2 (vault RNA 1-2)
- VTRNA1-3 (vault RNA 1-3)
- VTRNA2-1 (vault RNA 2-1)
- WBP4 (WW domain binding protein 4)
- WDR74 (WD repeat domain 74)
- ZBED5 (zinc finger BED-type containing 5)

Gene list: BRF1
BRF1, RNA polymerase III transcription initiation factor 90 kDa subunit. This gene encodes one of the three subunits of the RNA polymerase III transcription factor complex. This complex plays a central role in transcription initiation by RNA polymerase III on genes encoding tRNA, 5S rRNA, and other small structural RNAs. The gene product belongs to the TF2B family. Several alternatively spliced variants encoding different isoforms, that function at different promoters transcribed by RNA polymerase III, have been identified. [provided by RefSeq, Jun 2011] (NCBI Entrez Gene Database, 2972)
Link: http://www.ncbi.nlm.nih.gov/gene/2972
